Organism: Homo sapiens
Source: ChEA3 tissue library, innate immunity
Content: genes co-expressed with the factor in samples of this tissue

Co-expressed genes (300):
RHEB, TRMT5, RIOX1, ARL8B, MAFK, ETF1, OSGIN1, RNF185, MAP2K3, PPIF, COQ10B, ST3GAL6, SQSTM1, PRKAG2, NAA50, RGCC, SNX9, STX3, NFE2L2, SLC25A33, RABGEF1, ACSL5, GLA, TAF13, SERPINB8,
LONRF3, SRXN1, STX4, SLC19A2, INSIG1, USP12, STK40, BLOC1S2, TPRA1, GCLM, TNIP2, AEN, DNTTIP2, PLEKHM2, SCML1, MAP1LC3B, ATP6V1B2, FAM107B, LGALS3, TRMT10C, TDP2, CEBPB, FLCN, IER3, YRDC,
IRAK2, KCNN4, RRP1, SRC, AMPD3, PRDX1, FTL, TTC4, IL6R, VPS26A, KBTBD8, GLRX2, MNMIP1, MAFG, TAF9, NPC1, P2RX4, FNIP2, PPP2R5A, PLK3, ZFYVE28, CRLF1, KCMF1, CSGALNACT2, SLC43A3,
TLNRD1, PRNP, DVL1, ANXA5, PNP, SLC16A6, WTAP, ETS2, PIK3R5, ATP6V1G1, ATP13A3, PTGER2, EMP1, CTSA, KMO, CXCL2, PSEN1, ZNF202, LAMTOR3, GOLT1B, GSDME, KEAP1, RP11-456P18.2, C8orf76, KLHL21,
SLC11A2, AP5Z1, PBX4, ADRM1, EIF1, NRIP3, CHUK, NFKBIB, ELOC, MAPK13, SERPINB2, SACK1G, SPMIP3, PHAF1, INPP1, SERTAD1, RP11-443P15.2, PBDC1, YKT6, ZNF267, MMP19, AC010980.2, TRAF3, EIF4A1, WDR20,
ELL2, SIRT7, SMS, LYSET, ZDHHC6, EIF1B, CC2D1B, ARL8A, SLC25A13, EMP3, RAB35, BAG3, GPR137B, ATP6V1E1, CEP20, TOLLIP, SLC10A3, SBK3, PLAUR, RALA, CYB5R4, GNG10, RAB1A, ATP6V1F, MOB3C,
EMD, PSMC1, NQO1, METRNL, E2F3, CGRRF1, OSGIN2, DPH3, CCR5, DAGLA, SLCO4A1, DYNLT3, VEGFD, PPTC7, NANP, USP38, CYTH3, CD58, RAMAC, SGTB, ACVR1, TXNRD1, DNAJC25-GNG10, IPPK, UTP3,
PHLDA2, NPC2, DOLK, TMEM185B, PIM1, UBE2J2, SDC4, CH507-9B2.1, LACTB, IGHMBP2, ZNF597, RNF130, HEXB, SPNS1, ATP6V1H, NUMB, MGAT2, CCDC17, CD68, TIGD6, MTRF1L, MSANTD3, ZNF317, LITAF, SQOR,
UXS1, C2orf76, MUL1, ZNF316, SLC25A34, PIK3CB, WI2-1896O14.1, DNAJC25, HEXA, RASGEF1B, CEP170B, RUSC2, TMED5, ATP6V0D1, ZNF438, VMA12, SAMTOR, MOB2, AK6, TNFRSF1B, THBD, NINJ1, SPHK1, RP11-419C5.2, PAX8,
HGS, GMEB2, CHRNA10, PLEKHM1, LAMP1, EAF1, CREG1, CXCL8, HEBP1, PITPNB, MPDU1, SGPP2, SAV1, F3, VPS26C, SMIM3, SH3BP5, RPRD1B, PDGFB, GNPTG, AGAP3, SDCBP, PCYT1A, CLDN14, MAD2L1BP,
AC013461.1, HCCS, PPP2R2D, LHFPL2, HPS6, SNX8, GLRX3, CTSZ, CD59, UBE2D2, VCPKMT, ILKAP, CCL3, TP53BP2, BCAR3, KANK1, FLVCR2, DRAM1, SLC52A2, TJP2, TNFRSF12A, RP11-465B22.3, SELENOF, PTGR1, HAUS8,
ATF3, TGIF1, ATP1A1, PACC1, VAV1, PIR, SRSF2, RP4-635A23.4, FERMT3, UBLCP1, CD99P1, DERL1, TICAM1, PNO1, SPATA2L, OSTM1, GPR108, MGLL, COMMD5, LPXN, TNFAIP8, FOSL1, DOHH, CANT1, TNFRSF14

Transcription factor: E2F6 (E2F transcription factor 6)
